Organism: Macaca mulatta
Source: Gene Ontology annotations
Aspect: biological process
Evidence codes: IBA biological aspect of ancestor; IEA electronic annotation; ISS sequence or structural similarity

Genes annotated directly (6):
- GPER1 (G protein-coupled estrogen receptor 1): involved in, IEA; ISS
- KHDC3L (KH domain containing 3 like, subcortical maternal complex member): involved in, ISS
- NUMB (NUMB endocytic adaptor protein): involved in, IBA; IEA
- NUMBL (NUMB like endocytic adaptor protein): involved in, IEA; IBA
- OPRM1 (opioid receptor mu 1): involved in, IEA; ISS
- ZNF335 (zinc finger protein 335): involved in, IEA; IBA

Genes annotated directly: involved in, IEA (12):
CX3CR1 GPRASP3 IFNG LRP2 MME RASSF10 SERPINF1 SOX11 SPEN TGM2 TRIM32 WNT2

Further genes annotated to more specific terms (72):
DBN1, FMR1, SEMA7A, CTNNB1, SMARCD3, EGR2, FXR2, ANKRD27, NOTCH1, ROBO3, METRN, SERPINE2, DSCAM, GOLGA4, TGFB1, TRPV2, KDM1A, PTN, PLAG1, PLXNC1, POU4F2, ISLR, PLXNB1, ROBO2, SHANK3,
ZFYVE27, MEGF8, JUP, BMPR2, TLR9, ISLR2, VEGFA, CDH2, SEMA4D, ROBO1, TNF, PLXNB2, CUL7, MAP3K13, CAPRIN2, PRKCH, QKI, FBXW8, CHODL, BIN1, NEURL1, BDNF, MDK, DCT, VIM,
SOX10, OBSL1, RAB21, SS18L1, FZD3, TENM4, PAFAH1B1, DISC1, TNFRSF1B, IL6, ZNF365, IL1B, HES1, CUX2, CAPRIN1, RELN, MAP6, PLXND1, SOX8, SHOX2, PRKCI, FXR1

GO term: positive regulation of neurogenesis
Any process that activates or increases the frequency, rate or extent of neurogenesis, the generation of cells within the nervous system.
Identifier: GO:0050769
Synonyms: up regulation of neurogenesis; up-regulation of neurogenesis; upregulation of neurogenesis
Parent terms: is a positive regulation of cell development; is a regulation of neurogenesis; is a positive regulation of nervous system development
Regulates: positively regulates neurogenesis
Child terms with annotated genes: positive regulation of neuroblast proliferation (7); positive regulation of gliogenesis (21); positive regulation of long-term neuronal synaptic plasticity (5); positive regulation of axonogenesis (29); positive regulation of dendrite morphogenesis (13)
